# facial nucleus development

Organism: Bos taurus
Source: Gene Ontology annotations
Aspect: biological process
Evidence codes: IEA electronic annotation

The process whose specific outcome is the progression of the facial nucleus over time, from its formation to the mature structure.

Genes annotated directly (1):
- ATF2 (activating transcription factor 2): involved in, IEA

Identifier: GO:0021754
Parent terms: is a neural nucleus development; part of pons development
